BLOC-3 complex (GO:0031085)
Homo sapiens, miEAA, GO Annotations indirect mature

microRNAs (32):
hsa-miR-518d-5p hsa-miR-550a-3p hsa-miR-8067 hsa-miR-603 hsa-miR-520c-5p hsa-miR-518f-5p hsa-miR-200c-5p hsa-miR-182-3p hsa-miR-8485 hsa-miR-93-5p hsa-miR-1180-3p hsa-miR-4724-3p hsa-miR-5189-3p hsa-miR-3939 hsa-miR-6782-3p hsa-miR-523-5p hsa-miR-6508-5p hsa-miR-519b-5p hsa-miR-218-5p hsa-miR-519c-5p hsa-miR-519a-5p hsa-miR-6732-3p hsa-miR-4777-5p hsa-miR-652-5p hsa-miR-331-3p
hsa-miR-526a-5p hsa-miR-26b-5p hsa-miR-6760-3p hsa-miR-1-3p hsa-miR-518e-5p hsa-miR-522-5p hsa-miR-890
